Organism: Candida albicans SC5314
Source: Gene Ontology annotations
Aspect: molecular function
Evidence codes: IEA electronic annotation

Genes annotated directly (3):
- CRH12 (Crh12p): enables, IEA
- UTR2 (Utr2p): enables, IEA
- CRH11 (transglycosylase): enables, IEA

Further genes annotated to more specific terms (55):
ACF2, AMS1, ATC1, BGL2, BGL22, CAALFM_C114060WA, CAALFM_C207430CA, CAALFM_C208420WA, CAALFM_C301280WA, CAALFM_C301820WA, CAALFM_C303410CA, CAALFM_C306400CA, CAALFM_C306530WA, CAALFM_C401220CA, CAALFM_C501200WA, CAALFM_C504940WA, CAALFM_C505360CA, CAALFM_CR02800CA, CHT1, CHT2, CHT3, CHT4, CWH41, DCW1, DFG5,
ENG1, EXG2, FPG1, GCA1, GCA2, GDB1, GLC3, HAP41, HEX1, KRE6, KRE62, MAL2, MNS1, MP65, NGS1, NTG1, NTH1, OGG1, PHR1, PHR2, PPG1, ROT2, SCW11, SCW4, SGA1,
SKN1, SKN2, SPR1, SUN41, XOG1

GO term: hydrolase activity, acting on glycosyl bonds
Catalysis of the hydrolysis of any glycosyl bond.
Identifier: GO:0016798
Synonyms: glycosidase activity
Parent terms: is a hydrolase activity
Child terms with annotated genes: hydrolase activity, hydrolyzing O-glycosyl compounds (49); hydrolase activity, hydrolyzing N-glycosyl compounds (9)
